Organism: Homo sapiens
Source: ChEA3 tissue library, cervix
Content: genes co-expressed with the factor in samples of this tissue

Co-expressed genes (300):
SLC60A2 SLC16A4 AGO3 ZNF714 ZNF445 ZNF431 ZNF557 GK5 MED28 ZNF814 RGPD6 CLN5 SCAI ZNF37BP ZNF562 SENP5 INPP5B TRAPPC2 ZNF587 ZNF544 ZNF789 SLC35E3 MDM4 RPP14 RPAIN
ZNF121 ZBTB25 IRGQ FAM227A MAPKAPK5 COG8 EFHC1 CEP43 HYKK ZNF655 DCAF16 TMEM192 ZNF252P ANKRD10 SLC35A3 ALG11 SFXN2 ZNF451 CASP8 ZNF37A N4BP2L2 ZNF493 MRPL42 PSMG4 GATAD1
RGPD8 RP11-111M22.2 FSD2 TSPAN31 FARP1 SLC25A16 C12orf76 S100PBP KLRD1 ZNF780A EPM2AIP1 RSRP1 CCT6A3P ZNF774 TRMT10B SLITRK5 SCAND2P PCSK7 ZNF460 TYW5 USP49 ZNF283 TRIM52 ZNF891 ZBTB8A
ZNF587B MDM2 MPHOSPH9 MTRFR CYB5R5 MYLK3 RPL32P3 ZNF621 SPRYD4 ZNF8 TOGARAM2 PPARGC1B VPS53 PCF11 ZSCAN12 CCDC66 MAB21L3 TOR1AIP2 HEMK1 ACOT11 CEP295 PEX26 REV3L ZKSCAN1 PIKFYVE
RNF115 ZC3H8 ZSCAN30 RP5-1065J22.4 SORBS2 PCDHA4 HINFP RPS6KA5 RBM12B HELB XPNPEP3 FAM228B ELMOD3 KCNB1 APOL4 ZBED6 ZNF26 CEP68 FBXL20 LYRM7 ABI2 SMIM18 PPIP5K2 PTGR2 ZNF7
GDAP2 TRNT1 SECISBP2 FBXL2 RBSN RBM28 DRC2 PUS7L CCDC144BP MRNIP PCBD2 MTO1 WHAMMP2 MMS22L CNKSR3 TMEM138 CEP95 SCO1 SMAD2 ATM C15orf40 INO80C ZNF619 MCTP1 ODF2L
ZNF556 CFLAR ANGEL2 NUDT6 RNPC3 AC024560.3 ARID2 STAG3L2 CYB5R4 LSM8 AP4S1 ZGRF1 ADAMTSL3 POLR2J3 SALL4 ZNF519 RP11-307A17.2 ZNF623 NOPCHAP1 TTF2 RP11-646I6.3 NUDT13 METTL8 ZNF207 MAP3K12
INTU TMEM116 RBM15 RP11-619A10.1 B4GALNT2 AMT SLC6A20 CCDC122 MCF2L2 ZBTB37 YIPF4 SANBR ATAD5 TUBE1 SHPRH RABL2A TRAPPC3L RC3H1 STAG3L3 TIGD1 ZNF780B EXPH5 RPAP2 NFX1 AC156455.2
HAUS3 INTS6 ZBED5 AKR1B15 WTIP RP11-278C7.2 NRDE2 CENATAC ARSG UBN2 ACADSB CLHC1 ZNF234 AACS RP11-106D4.3 VTI1A NXNL2 CFAP69 RGPD5 ACSM2B MTHFD2L EML6 FGF13 ZMYM6 GTF2H2
PIAS2 GSTZ1 SHC4 CYP3A5 ALG9 CRBN SYT15 ZYG11A MRE11 PAAF1 PGPEP1 KIR3DX1 NABP1 RBM5 NHLRC2 SMYD4 ZC3H11D KIAA1328 THAP6 HERC4 PFN1P2 AC000081.2 VHL GVQW1 TAF1D
FANCD2 EYS MED17 DGKE RSRC2 LRIG2 CRYZL1 PURB ERVW-1 CCDC125 ZNF264 MTBP NOL9 KIAA0825 RABL2B LUC7L IRAK1BP1 F2RL3 METTL21A USP33 RPGRIP1L ZFX AFG2A STPG1 SFT2D2
ZNF224 EXOSC6 DNAJB7 UNC80 AVL9 ARGFXP2 RILPL1 ERVFRD-1 BDP1 CTD-2311M21.2 A1BG METTL2B GSDMB YAF2 RP11-10O17.1 RPL7L1P3 TCEANC2 KCNV1 SRGAP1 PTCD3 ASTN2 ARL17B CCDC90B ALG10B ZNF382

Transcription factor: ZNF791 (zinc finger protein 791)
